Organism: Homo sapiens
Source: Harmonizome dataset HMDB Metabolites of Enzymes
Set type: metabolite
Association: protein-metabolite associations by manual literature curation
Measurement: association by literature curation

Genes (34):
- APOA1 (apolipoprotein A1)
- APOA4 (apolipoprotein A4)
- APOA5 (apolipoprotein A5)
- APOB (apolipoprotein B)
- APOC3 (apolipoprotein C3)
- APOE (apolipoprotein E)
- CD36 (CD36 molecule (CD36 blood group))
- CEL (carboxyl ester lipase)
- CES1 (carboxylesterase 1)
- CETP (cholesteryl ester transfer protein)
- CPT1A (carnitine palmitoyltransferase 1A)
- CPT1B (carnitine palmitoyltransferase 1B)
- CPT2 (carnitine palmitoyltransferase 2)
- DGAT1 (diacylglycerol O-acyltransferase 1)
- DGAT2 (diacylglycerol O-acyltransferase 2)
- LIPA (lipase A, lysosomal acid type)
- LIPC (lipase C, hepatic type)
- LIPE (lipase E, hormone sensitive type)
- LIPF (lipase F, gastric type)
- LIPG (lipase G, endothelial type)
- LPL (lipoprotein lipase)
- MGLL (monoglyceride lipase)
- MOGAT1 (monoacylglycerol O-acyltransferase 1)
- MOGAT2 (monoacylglycerol O-acyltransferase 2)
- MOGAT3 (monoacylglycerol O-acyltransferase 3)
- MTTP (microsomal triglyceride transfer protein)
- P4HB (prolyl 4-hydroxylase subunit beta)
- PLB1 (phospholipase B1)
- PNLIP (pancreatic lipase)
- PNLIPRP1 (pancreatic lipase related protein 1)
- PNLIPRP2 (pancreatic lipase related protein 2 (gene/pseudogene))
- PNPLA3 (patatin like domain 3, 1-acylglycerol-3-phosphate O-acyltransferase)
- PNPLA4 (patatin like domain 4, phospholipase and triacylglycerol lipase)
- SLC27A1 (solute carrier family 27 member 1)

Set: TG(18:1(9Z)/24:1(15Z)/20:5(5Z,8Z,11Z,14Z,17Z))
Link: http://www.hmdb.ca/metabolites/HMDB49997
